Organism: Escherichia coli K-12
Source: Gene Ontology annotations
Aspect: molecular function
Evidence codes: IBA biological aspect of ancestor; IDA direct assay; NAS non-traceable author statement

Genes annotated directly (2):
- grxC (reduced glutaredoxin 3): enables, IDA PMID:8636094
- gstB: enables, IBA

Complexes and other annotated entities (1):
- Glutathione ABC transporter complex: enables, NAS PMID:16109926

GO term: glutathione binding
Binding to glutathione; a tripeptide composed of the three amino acids cysteine, glutamic acid and glycine.
Identifier: GO:0043295
Parent terms: is a anion binding; is a modified amino acid binding; is a oligopeptide binding; is a sulfur compound binding
